Relations of Homo sapiens RIIAD1 in curated interaction databases, through Pathway Commons

RIIAD1 interacts with AGR2 (BioGRID) [PMID 32296183]; MIPOL1 (BioGRID) [PMID 32296183]; TRAF1 (BioGRID) [PMID 32296183]; ZNF618 (BioGRID) [PMID 32296183].